# PD129273

Organism: Homo sapiens
Source: Probes & Drugs

Targets (11):
- HDAC1 (histone deacetylase 1): biochemical pActivity 7.18
- HDAC10 (histone deacetylase 10): biochemical pActivity 7.18
- HDAC11 (histone deacetylase 11): biochemical pActivity 7.18
- HDAC2 (histone deacetylase 2): biochemical pActivity 7.18
- HDAC3 (histone deacetylase 3): biochemical pActivity 7.18
- HDAC4 (histone deacetylase 4): biochemical pActivity 7.18
- HDAC5 (histone deacetylase 5): biochemical pActivity 7.18
- HDAC6 (histone deacetylase 6): biochemical pActivity 7.18
- HDAC7 (histone deacetylase 7): biochemical pActivity 7.18
- HDAC8 (histone deacetylase 8): biochemical pActivity 7.18
- HDAC9 (histone deacetylase 9): biochemical pActivity 7.18
